# lipid droplet transport along microtubule

Organism: Drosophila melanogaster
Source: Gene Ontology annotations
Aspect: biological process
Evidence codes: IMP mutant phenotype

The directed movement of a lipid droplet along a microtubule, mediated by motor proteins.

Genes annotated directly (4):
- klar (klarsicht): involved in, IMP PMID:15647372; IMP PMID:9491895
- halo (halo): involved in, IMP PMID:14521831; IMP PMID:26906417
- Lsd-2 (Lipid storage droplet-2): involved in, IMP PMID:16051169
- dop (drop out): involved in, IMP PMID:16934003

Identifier: GO:0031887
Synonyms: adiposome transport along microtubule; lipid body transport along microtubule; lipid particle transport along microtubule
Parent terms: is a organelle transport along microtubule
